# decreased vascular permeability

Organism: Mus musculus (genes given as human orthologs)
Source: Harmonizome dataset MPO Gene-Phenotype Associations
Set type: phenotype
Association: gene-phenotype associations from phenotyping studies of knockout mice
Measurement: association by various assays depending on phenotype

reduced or slower ability of the blood vessels to permit the passage of substances such as fluid, heat, or gases (Mammalian Phenotype Ontology, MP_0003071)

Genes (14):
AQP1, C3, C4A, CDH5, CYSLTR1, ESAM, F2R, KIT, LTC4S, MYOF, NOS3, PTGS2, RAG1, TACR1

Link: http://www.informatics.jax.org/searches/Phat.cgi?id=MP:0003071
